Set: TG(20:3(5Z,8Z,11Z)/20:1(11Z)/22:6(4Z,7Z,10Z,13Z,16Z,19Z))
Species: Homo sapiens
Database: Harmonizome dataset HMDB Metabolites of Enzymes
Link: http://www.hmdb.ca/metabolites/HMDB51083
Set type: metabolite
Association: protein-metabolite associations by manual literature curation
Measurement: association by literature curation

Genes (34):
APOA1 APOA4 APOA5 APOB APOC3 APOE CD36 CEL CES1 CETP CPT1A CPT1B CPT2 DGAT1 DGAT2 LIPA LIPC LIPE LIPF LIPG LPL MGLL MOGAT1 MOGAT2 MOGAT3
MTTP P4HB PLB1 PNLIP PNLIPRP1 PNLIPRP2 PNPLA3 PNPLA4 SLC27A1
